duodenal somatostatinoma
Homo sapiens, Harmonizome dataset DISEASES Text-mining Gene-Disease Association Evidence Scores

Set type: disease
Association: gene-disease associations from automated text-mining of biomedical literature
Measurement: association by text-mining

Genes (7):
- SST (somatostatin)
- SLC25A13 (solute carrier family 25 member 13)
- NF1 (neurofibromin 1)
- ENO2 (enolase 2)
- PPY (pancreatic polypeptide)
- CALCA (calcitonin related polypeptide alpha)
- GCG (glucagon)
